PMC6240095-41598 2018 34855 MOESM3 ESM.xlsx-T24-up-regulated Gene
Homo sapiens, Enrichr library Rummagene signatures

Study: PMC6240095
Set type: gene sets mined from supplementary tables of open-access papers
Resource: https://rummagene.com/

Labelled up (1780):
A4GALT AADAT ABCG5 ABHD14A ABHD3 ABHD4 ACOT13 ACOT7 ACRV1 ACTA1 ACTRT3 ACYP1 ADAM21 ADAM8 ADAT3 ADI1 ADPRH ADPRS ADRA2C ADRM1 AGTRAP AHSA1 AIFM2 AJM1 AK6
AKIRIN2 AKR1B10 AKR1B15 AKR7A2 AKR7A3 AKR7L AKT1S1 ALDH16A1 ALG8 ALYREF AMDHD2 AMH AMMECR1 ANAPC11 ANAPC2 ANKLE1 ANKRD13B ANKRD39 ANKRD52 ANKRD54 ANKS3 ANP32B AP2S1 AP4B1 AP4S1
AP5B1 AP5M1 APOL1 APOL2 APOLD1 ARFGAP1 ARFGAP2 ARHGAP11A ARL9 ARMC2 ARPC1B ARPC4 ARPC5L ARRDC4 ARSB ASB14 ASB6 ASF1A ASF1B ASPM ASPRV1 ASRGL1 ATAD3A ATAD3B ATAD3C
ATF5 ATG10 ATG16L1 ATOX1 ATP5F1E ATP5F1EP2 ATP5IF1 ATP5MC1 ATP5MC3 ATP5ME ATP5MF ATP5MG ATP5MGL ATP5MK ATP5PD ATP5PF ATP5PO ATP6V0B ATP6V0C ATP6V0D1 ATP6V0E1 ATP6V1C1 ATP6V1D ATP6V1E2 ATP6V1F
ATP6V1G1 ATPSCKMT ATRIP AUNIP AURKA AURKAIP1 AURKB AVEN B3GAT3 B3GNT4 B4GALNT1 BABAM1 BAG1 BAG3 BAK1 BANF1 BANP BATF3 BAX BCAP31 BCL2L12 BCL7C BEND3 BICDL1 BIRC5
BIVM BLCAP BLOC1S1 BLOC1S2 BOLA1 BOLA2 BOLA2B BOP1 BORCS7 BORCS8 BRAT1 BRCA2 BRCC3 BRF1 BRICD5 BRIP1 BRIX1 BRMS1 BSCL2 BST1 BTG3 BUB1B BUD23 BYSL CA7
CABYR CACTIN CACYBP CAPN10 CAPNS2 CARD9 CASP6 CATSPER3 CBR3 CBX3 CCAR1 CCDC121 CCDC124 CCDC13 CCDC134 CCDC137 CCDC150 CCDC159 CCDC167 CCDC17 CCDC18 CCDC34 CCDC51 CCDC59 CCDC77
CCDC81 CCDC86 CCDC87 CCDC88B CCL25 CCM2 CCNA2 CCNB1 CCNB2 CCND3 CCNF CCNQ CCSAP CCT2 CD101 CD14 CD2BP2 CDAN1 CDC123 CDC20 CDC25A CDC25B CDC26 CDC34 CDC37
CDC45 CDCA2 CDCA3 CDCA5 CDCA8 CDH24 CDIPT CDK11A CDK11B CDK5RAP1 CDKN2A CDKN2C CDKN3 CEBPD CEL CENATAC CEND1 CENPA CENPE CENPF CENPI CENPM CENPN CENPO CENPS
CENPS-CORT CENPW CENPX CEP128 CEP131 CEP19 CEP43 CEP55 CEP89 CERS1 CETN2 CFAP184 CFAP298 CFAP43 CFAP44 CFAP46 CFD CFHR1 CFHR2 CFL1 CFP CHAC2 CHAF1A CHAF1B CHCHD1
CHCHD10 CHEK1 CHMP4B CHMP4BP1 CHODL CHORDC1 CHRNA10 CHRNA5 CHRNG CIAO2A CIAO3 CIITA CIP2A CKS2 CLEC11A CLN3 CLN6 CLN8 CLPTM1L CLTA CLTB CLU CLUH CMAS CMC1
CMC2 CNGB3 CNPY2 CNPY4 CNTROB COA3 COA4 COA5 COA6 COA8 COL5A2 COMMD1 COMMD3 COMMD4 COMMD5 COMMD9 COPRS COPS9 COX16 COX17 COX6B1 COX6C CPNE2 CPSF4 CPTP
CREM CRIP1 CRLS1 CROCC CRPPA CRYAB CRYZ CSNK2B CSTB CSTF2 CSTPP1 CTDP1 CTHRC1 CTNNBL1 CTNS CTSD CTSL CTSV CTSZ CTTN CTU1 CTXN1 CUL1 CWC15 CWC25
CWC27 CWF19L2 CXXC1 CYB561A3 CYB561D2 CYB5D2 CYP19A1 CYP4F3 CYSRT1 D2HGDH DAPK3 DARS2 DAXX DBF4 DBI DCAF15 DCAF4 DCAF4L1 DCAF4L2 DCAF8 DCPS DCTPP1 DDIAS DDX11 DDX11L8
DDX12P DDX23 DEDD2 DEPDC1 DEPDC1B DGCR6 DGCR6L DGCR8 DGKG DHCR24 DHFR DHFR2 DHRS4 DHRS4L1 DHRS4L2 DHX34 DHX9 DIAPH3 DLGAP5 DLL3 DMAP1 DNAAF10 DNAAF2 DNAAF3 DNAAF4
DNAI4 DNAJA1 DNAJA4 DNAJB1 DNAJB2 DNAJB4 DNAJC17 DNAJC19 DNAJC2 DNAJC30 DNAJC7 DNAJC8 DNAL4 DNLZ DNTTIP2 DOHH DOK3 DPCD DRC10 DRC8 DRC9 DRP2 DTYMK DUSP14 DUSP2
DUSP3 DUT DVL3 DYNC2I2 DYNLL1 DYNLT2B E2F1 E2F2 EBNA1BP2 EBP ECE2 ECHDC1 EDF1 EDRF1 EEF1AKMT1 EEF1AKMT2 EEF1D EEF1E1 EEFSEC EFCAB11 EFNA4 EFNA5 EGLN2 EGR1 EI24
EID2 EID3 EIF1AX EIF1AY EIF2B1 EIF2B4 EIF3B EIF4A1 EIF4E2 EIF5A EIF5AL1 EIF5B EIF6 ELAC1 ELMOD3 ELOC ELOF1 ELP5 EMC10 EMC8 EME1 EME2 EMG1 ENO4 ENSA
ENY2 EPDR1 EPHA10 EPN1 ERAL1 ERAS ERCC5 ERCC6L ERH ERICH5 ESCO2 ESS2 ETFB EVA1C EXO5 EXOSC3 EXOSC4 EXOSC6 EXOSC9 EZH2 F12 FAABTP FAAP24 FABP5 FABP5P3
FAHD1 FAIM FAM111A FAM174C FAM20C FAM216A FAM219A FAM229A FAM241B FAM50A FAM89B FANCB FANCG FANCM FANK1 FARS2 FARSA FASTK FASTKD5 FAXC FBF1 FBXL15 FBXO10 FBXO2 FBXO30
FBXO44 FBXO48 FCER1G FCMR FDX1 FDXACB1 FEM1A FEN1 FERMT3 FGFBP3 FGG FITM1 FKBP11 FKBP4 FLAD1 FLVCR1 FN3KRP FOS FOXA3 FOXD4 FOXD4L1 FOXD4L3 FOXD4L4 FOXD4L5 FOXD4L6
FOXE3 FOXH1 FOXM1 FRA10AC1 FRMD8 FRMD8P1 FTL FTSJ3 FUNDC1 FUS G2E3 G6PC3 GADD45GIP1 GAL GALR2 GAR1 GAS2L1 GAS6 GATB GATD1 GBA1 GCLM GCNT4 GEMIN6 GEMIN7
GEN1 GFER GFOD2 GGCT GINS2 GINS3 GLA GLMN GLMP GLRX2 GLRX5 GLYCTK GNB3 GNB4 GNG3 GNL2 GNPTG GPATCH1 GPATCH3 GPATCH4 GPBAR1 GPI GPR83 GRWD1 GSK3A
GSTP1 GTF2A2 GTF2H2 GTF2H2C GTF2H2C_2 GTF2H5 GTF3C5 GTF3C6 GTSE1 H1-4 H2AX H2AZ1 H2AZ2 HARS1 HAUS3 HAUS8 HCN3 HDAC8 HDGF HDGFL2 HES6 HEXIM1 HGH1 HIBCH HIKESHI
HINT1 HIRA HIRIP3 HJURP HMCES HMG20B HMGB1 HMGB2 HMGB3 HMGN2 HMGN3 HMMR HMOX1 HNRNPA1 HNRNPA1L2 HNRNPA1L3 HNRNPA2B1 HNRNPAB HNRNPD HNRNPH1 HNRNPH2 HNRNPM HNRNPUL2 HOXA5 HOXB5
HOXB6 HOXB8 HOXC9 HPF1 HPS1 HRAS HROB HS6ST1 HSD17B10 HSD3B7 HSP90AA1 HSP90AA4P HSPA1B HSPA8 HSPB1 HSPB8 HSPBP1 HSPD1 HSPE1 HSPH1 HTATIP2 HTR1D HTRA3 IER3IP1 IFNE
IFT22 IFT27 IFTAP IKBIP IKBKG IL17B IL18BP ILKAP IMMP1L IMP3 IMPDH1 INO80E INTS15 IPO4 IQCE IRF3 IRX4 ISCA1 ISY1 ISY1-RAB43 ITGAE ITGB3BP ITIH2 ITPA JAM3
JMJD6 JOSD2 JPT2 JSRP1 JTB KAT14 KAT2A KATNAL2 KCNIP2 KCNK13 KCNK3 KCTD2 KCTD5 KDM4D KDM4E KDM4F KEAP1 KHDC1 KHDC1L KIAA0319 KIAA0930 KIAA1143 KIAA2013 KIF11 KIF14
KIF18A KIF18B KIF1C KIF20A KIF22 KIF23 KIF4A KIF4B KIF7 KIF9 KIFC1 KISS1R KLC1 KLHDC4 KLHL42 KLK14 KNSTRN KRABD5 KRCC1 KRT10 KYNU L3HYPDH L3MBTL2 LACTB2 LAG3
LAGE3 LAMP1 LAMTOR1 LAMTOR4 LAMTOR5 LAS1L LAT LBX2 LDAH LIN7B LIN9 LLPH LMNB1 LPCAT1 LRFN4 LRIT3 LRP3 LRR1 LRRC37A LRRC37A2 LRRC37A3 LRRC37B LRRC45 LRRC46 LRRC66
LRRC69 LRRIQ3 LRRN4CL LRTM3 LRTOMT LSM1 LSM3 LSM4 LSM5 LSM6 LSM7 LSM8 LTO1 LTV1 LUC7L LUC7L2 LUC7L3 LY6E LY9 LYAR LYG1 LYPLA2 LYPLAL1 MAD1L1 MAD2L1
MAFG MAGIX MAGOH MAGOHB MANEAL MAP1A MARCKSL1 MARVELD1 MARVELD3 MATR3 MBD3 MBLAC1 MCM3 MCM4 MCM5 MCM7 MCOLN1 MDFIC ME1 MEA1 MED10 MED6 MEIG1 MEIOC MEPCE
METAP1D METRNL METTL13 METTL4 MFSD1 MGAT4B MGME1 MGST1 MGST2 MICOS10 MINDY4 MIS18BP1 MISP3 MIX23 MKI67 MLKL MLLT11 MLXIP MND1 MOB2 MOGS MOK MORC2 MORN2 MORN4
MPC2 MPDU1 MPHOSPH10 MPHOSPH6 MPP4 MPV17L2 MRFAP1 MRFAP1L1 MRM3 MRO MRPL1 MRPL11 MRPL12 MRPL13 MRPL14 MRPL16 MRPL18 MRPL20 MRPL23 MRPL24 MRPL27 MRPL32 MRPL35 MRPL36 MRPL39
MRPL40 MRPL41 MRPL46 MRPL47 MRPL50 MRPL51 MRPL52 MRPL53 MRPL57 MRPL9 MRPS11 MRPS12 MRPS15 MRPS21 MRPS25 MRPS26 MRPS31 MRPS34 MRPS6 MRPS7 MRTO4 MSANTD2 MSANTD3 MSRB1 MT1X
MT2A MTA2 MTARC1 MTBP MTCL2 MTCP1 MTERF2 MTERF3 MTERF4 MTHFD2L MTRES1 MVD MYBL2 MYCBP MYL6 MYLK2 MYO5C MYOM1 MYOM2 MZT2A MZT2B N4BP2L1 NAA10 NAA20 NAA38
NAA60 NAALAD2 NABP2 NAGPA NAP1L4 NASP NCBP1 NCBP2AS2 NCDN NCLN NCOA5 NDC80 NDST3 NDUFA1 NDUFA11 NDUFA2 NDUFA6 NDUFA9 NDUFAB1 NDUFAF1 NDUFAF4 NDUFAF8 NDUFB1 NDUFB11 NDUFB2
NDUFB3 NDUFB6 NDUFB8 NDUFB9 NDUFC1 NDUFC2 NDUFC2-KCTD14 NDUFS3 NDUFS5 NDUFS6 NECAB1 NEDD8 NEK11 NEK2 NELFB NELFCD NENF NETO2 NEXN NFIA NGDN NGLY1 NHERF1 NHERF2 NID2
NIF3L1 NIT2 NLRP2 NLRP7 NMB NME1 NME5 NMI NMU NOC4L NOL10 NOL12 NOL7 NOP16 NOP56 NOP58 NOPCHAP1 NOSIP NOX1 NPLOC4 NPR2 NPW NQO1 NR2F6 NRG4
NRGN NSFL1C NSUN2 NSUN6 NTHL1 NUBP2 NUDC NUDCD2 NUDT1 NUDT18 NUDT19 NUDT2 NUDT9 NUP107 NUP37 NUP50 NUP62 NUP85 NUTF2 NUTM2A NUTM2B NUTM2D NUTM2E NUTM2F NUTM2G
NXF1 OAZ1 OBI1 ODAD3 OGFR OIP5 ORC6 OSCP1 OSGEP OSGEPL1 OSGIN1 OVOL2 OXCT2 OXLD1 OXTR P3H3 PA2G4 PABPN1 PACSIN3 PAF1 PAK1IP1 PALD1 PALM3 PALS2 PARK7
PARN PARPBP PAX8 PBDC1 PBLD PCBD1 PCBD2 PCLAF PCNA PCOLCE2 PCSK7 PDAP1 PDCD5 PDCD6 PDE3B PDE6B PDE6G PDF PDSS1 PDZK1 PDZK1P1 PEBP1 PEF1 PERM1 PES1
PET100 PET117 PFDN1 PFDN4 PFDN6 PFN1 PGAM5 PGAP6 PGD PGF PGP PGS1 PHB1 PHF14 PHF5A PHKG2 PHLDA2 PHLDA3 PHOSPHO2 PHRF1 PHTF1 PHTF2 PIERCE1 PIF1 PIGG
PIGQ PIGW PIH1D2 PIK3R3 PIMREG PIN1 PIN4 PINX1 PIR PITHD1 PKMYT1 PKN3 PLAC8L1 PLEKHJ1 PLK1 PMF1 PMF1-BGLAP PMPCA PMVK PNLDC1 POC1A PODNL1 POLA2 POLD2 POLE2
POLE3 POLN POLR2E POLR2I POLR2J POLR2J2 POLR2J3 POLR2K POLR2L POLR3F POLR3H POLR3K POMP POP1 POP4 POP5 POP7 POPDC2 PPAN PPAN-P2RY11 PPDPF PPIA PPIE PPIF PPM1G
PPME1 PPP1R12C PPP1R14B PPP1R16A PPP1R3E PPP2R2D PPT2 PPWD1 PRDX1 PRELID1 PRIM2 PRKAR1B PRMT3 PRMT7 PRPF18 PRPF19 PRPF3 PRPF31 PRPF38A PRPF6 PRR13 PRR14 PRR19 PRR22 PRR5
PRR7 PRRX2 PSENEN PSMA1 PSMA2 PSMA3 PSMA4 PSMA5 PSMA6 PSMA7 PSMB1 PSMB10 PSMB2 PSMB3 PSMB4 PSMB5 PSMB6 PSMB7 PSMC2 PSMC3 PSMC4 PSMC5 PSMC6 PSMD1 PSMD11
PSMD12 PSMD13 PSMD14 PSMD2 PSMD3 PSMD4 PSMD6 PSME2 PSME3 PSMG1 PSMG3 PSMG4 PSRC1 PTCD1 PTGES2 PTGES3 PTMS PTRH2 PTTG1 PTTG2 PTTG3P PUS1 PWWP2B PXMP2 PYGM
PYM1 QRICH2 QSER1 QTRT1 R3HCC1 RAB13 RAB36 RAB5C RAB5IF RABEP2 RABL6 RAD51 RAD51C RAD54B RAMAC RAMACL RAN RANBP1 RANBP2 RANGAP1 RANGRF RAPGEF6 RAPSN RASGRF2 RASSF1
RASSF7 RBKS RBM14 RBM14-RBM4 RBM17 RBM19 RBM25 RBM34 RBM38 RBM42 RBM45 RBP7 RBX1 RCBTB2 RCC1 RCC1L RDH14 RECQL4 REP15 RETREG2 REX1BD REXO2 RFC2 RFC4 RFPL1
RFPL2 RFPL3 RFPL4A RFPL4AL1 RFWD3 RGS19 RHBDD3 RHNO1 RIDA RIOK2 RIOX1 RIT1 RNASEH2B RNASEH2C RNF135 RNF208 RNF25 RNF7 RNF8 RNFT2 ROM1 ROMO1 RP9 RPA3 RPL22L1
RPL26 RPL26L1 RPL36A RPL36AL RPP25 RPP30 RPP38 RPS10 RPS19BP1 RPS27L RPS6KA4 RPUSD1 RRP1 RRP15 RRP36 RRP7A RRP7BP RRS1 RTKN RTN4IP1 RUMY1 RUMY2 RUMY3 RUMY4 RUVBL1
RWDD1 RYR3 S100A10 S100A2 SAC3D1 SACK1E SACK1H SAFB SAFB2 SAMD10 SAP30 SAP30BP SAP30L SAPCD2 SARNP SART1 SCAF1 SCAMP3 SCAND1 SCARA3 SCLT1 SCLY SCRIB SDF2 SDHAF2
SDSL SEC61B SEC61G SELENOW SEM1 SEPHS1 SERF2 SERGEF SERHL SERHL2 SERTAD1 SF3A3 SF3B4 SFN SFSWAP SFXN4 SFXN5 SGIP1 SGO1 SGO2 SH2B1 SH2B2 SH3BGRL3 SH3BP5L SHBG
SHCBP1 SHISA8 SHLD3 SHOC1 SHPK SIRPA SIRT7 SIVA1 SKA3 SLC16A14 SLC19A1 SLC25A10 SLC25A13 SLC25A14 SLC25A21 SLC25A22 SLC25A28 SLC25A34 SLC25A53 SLC30A6 SLC35A4 SLC35B3 SLC38A6 SLC38A7 SLC39A3
SLC43A2 SLC43A3 SLC51A SLC52A1 SLC52A2 SLC5A11 SLC61A1 SLC66A2 SLC6A13 SLC6A8 SLC7A6 SLCO1B1 SLCO1B3 SLCO1B7 SLCO6A1 SLF1 SLIRP SLN SLX9 SMG5 SMIM10L1 SMIM12 SMIM26 SMIM30 SMIM8
SMN1 SMN2 SMO SMPX SMTN SNAPC4 SNAPC5 SNF8 SNORC SNRNP25 SNRNP35 SNRNP40 SNRNP70 SNRPA1 SNRPB SNRPB2 SNRPC SNRPD1 SNRPD3 SNRPE SNRPF SNRPG SNRPGP15 SNX21 SNX32
SOD1 SORBS3 SOX15 SOX18 SOX7 SP5 SP6 SPAG5 SPATA17 SPATA33 SPC24 SPC25 SPDL1 SPDYA SPEF1 SPEM2 SPIB SPINDOC SPOUT1 SPP1 SPR SPRN SPRYD4 SQOR SREK1
SREK1IP1 SRP14 SRP9 SRRT SRSF1 SRSF2 SRSF3 SRSF5 SRSF7 SRSF8 SS18 SS18L2 SSB SSBP1 SSNA1 ST8SIA5 STAC3 STARD6 STIMATE STIP1 STK36 STMN1 STXBP5 STYXL1 SUB1
SUGT1 SUMO1 SUPT4H1 SURF2 SURF6 SUV39H1 SUV39H2 SV2A SYK SYNE4 SYNJ2BP TACC3 TACO1 TAF11 TAF15 TALDO1 TAMALIN TAMM41 TARBP2 TARDBP TATDN1 TATDN2 TAX1BP3 TBC1D24 TBR1
TBX18 TCAP TCOF1 TCP1 TCTA TDP2 TEDC1 TEDC2 TELO2 TENT4A TERT TESK1 TEX261 TEX30 TFAP2E TFAP4 TFEB THOC3 THOC7 THSD1 TICRR TIMCC TIMM13 TIMM21 TIMM22
TIMM23 TIMM23B TIMM29 TIMM8A TIMM8B TIPIN TK1 TLCD1 TLCD3A TLNRD1 TLX3 TM2D2 TMA16 TMA7 TMA7B TMED6 TMEM11 TMEM115 TMEM121B TMEM126A TMEM126B TMEM129 TMEM138 TMEM14A TMEM160
TMEM165 TMEM190 TMEM203 TMEM208 TMEM234 TMEM238 TMEM240 TMEM54 TMEM70 TMEM81 TMEM86B TMPO TMSB15A TMSB4X TMUB1 TNFSF9 TNIP2 TOLLIP TOM1 TOMM40 TOMM5 TOMM7 TOMT TONSL TOP3B
TOR3A TOX4 TPGS1 TPH1 TPI1 TPM2 TPRKB TRADD TRAF2 TRAIP TRAPPC1 TRAPPC2 TRAPPC2L TRAPPC3 TREML4 TREX1 TREX2 TRIAP1 TRIM11 TRIM27 TRIM28 TRIM41 TRIM47 TRIM52 TRIM59
TRIM69 TRIM7 TRIP13 TRIR TRMT1 TRMT10C TRMT112 TRMT61A TRMU TRNAU1AP TROAP TRPM2 TSFM TSPAN17 TSR2 TSR3 TSSC4 TTC1 TTC12 TTC22 TTC4 TTF1 TUBA4A TUBB2A TUBB4B
TUBB6 TUBG1 TUG1 TUSC2 TUT1 TXN TXNDC15 TXNDC17 TXNL1 TXNRD2 TYMS TYW3 U2AF1 U2AF2 UBE2F UBE2G2 UBE2J2 UBE2L3 UBE2L5 UBE2M UBE2S UBE2T UBE2V2 UBFD1 UBL5
UBP1 UBTF UBXN1 UBXN11 UCK1 UCP3 UFC1 UFD1 UMPS UNC119 UNKL UPF3B UQCC3 UQCC4 UQCC5 UQCR10 UQCR11 UQCRB UQCRFS1 UQCRFS1P1 UQCRQ URGCP URM1 UROD USB1
USP40 UTP11 UTP3 VAC14 VAMP8 VDAC3 VEGFD VMA12 VPS29 VPS33A VPS4A VRK1 VWA1 WASH2P WASH3P WASH4P WASH6P WASHC1 WASHC2A WASHC2C WDR4 WDR46 WDR5 WDR53 WDR62
WDR74 WDR77 WDR81 WDR83 WDR83OS WFDC3 WNT3A WRAP53 WRNIP1 XPO6 XRCC2 XRCC3 XRCC4 YAE1 YJU2 YKT6 YTHDC1 YWHAH ZC2HC1C ZC3H3 ZC3HC1 ZCWPW1 ZDHHC12 ZDHHC14 ZDHHC16
ZFAND2A ZFP41 ZGLP1 ZGPAT ZGRF1 ZMAT2 ZMYND19 ZNF107 ZNF112 ZNF117 ZNF174 ZNF189 ZNF205 ZNF208 ZNF248 ZNF263 ZNF267 ZNF276 ZNF296 ZNF32 ZNF326 ZNF358 ZNF410 ZNF428 ZNF444
ZNF488 ZNF490 ZNF503 ZNF511 ZNF512 ZNF575 ZNF595 ZNF688 ZNF703 ZNF708 ZNF716 ZNF718 ZNF726 ZNF728 ZNF729 ZNF732 ZNF76 ZNF771 ZNF787 ZNF804A ZNF836 ZNF841 ZNF90 ZNF91 ZNF99
ZNHIT1 ZNRD2 ZSWIM9 ZWILCH ZWINT
